microRNA set: succinate-CoA ligase complex (GO:0042709)
Species: Mus musculus
Database: miEAA, GO Annotations indirect mature

microRNAs (2):
mmu-miR-124-3p, mmu-miR-15a-5p
